# LBX2

Organism: Homo sapiens
Source: Harmonizome dataset JASPAR Predicted Human Transcription Factor Targets 2025
Set type: transcription factor
Association: target gene-transcription factor associations predicted using known transcription factor binding site motifs
Measurement: association by computational motif search

ladybird homeobox 2.  (NCBI Entrez Gene Database, 85474)

Genes (2500):
AKAP17A, H4C15, H3C7, CST8, MSR1, OPN1MW3, PRR23D2, OR8H2, SLC38A1, ZRANB1, DLC1, GYPE, ITGA10, PP2D1, TUSC3, TAAR8, CD163, CD200R1, GPR21, YY2, EVI5, OR4K17, HTR3E, MMP12, OR9K2,
SLC13A1, POSTN, OR4C6, SLC5A12, BUB1B-PAK6, FCRLB, ABCA10, OR6C6, PCDHGA9, OMD, CREB5, PCDHB14, OR8H3, CLRN3, OR8G1, TMEM212, PFDN4, API5, ZFAND2B, OR2L5, GMNC, PSMA7, DUSP28, TSPAN19, LRRIQ1,
FABP9, OR8U1, MEF2C, CFI, TMPRSS11B, OR52N4, PRPSAP2, OR5D16, TRIM49D2, OR2G6, CTR9, LURAP1L, OR5T3, FABP2, KLB, PTPRQ, IBSP, SNX2, ARTN, CCDC172, ZNF620, RGS18, ZNF619, ASMT, LRRC37A3,
UBE2E3, NLRP4, SPMIP7, COPS2, DOT1L, IGSF5, OR4K14, ZNF117, ERV3-1, SLC25A46, UBA3, PDK4, ETFRF1, RGS1, IFNE, TAX1BP1, KIAA0408, ADH7, EIF4EBP2, KIF2B, RBM33-DT, PDE8B, TRIP4, PCLAF, MRPL48,
DDI2, FASLG, EPYC, WFDC11, PCDHA6, AFF1, HEPACAM2, GNAO1, CRB1, OR6C3, DCAF8L2, OR4S2, ZC3HAV1, SPTA1, OR4K2, CYLC2, GPRC6A, OR2M3, IQCJ, PLN, OR8J3, GPHRA, RNASE9, DNM3, OR7C2,
CLDN12, OR4L1, ASB4, OR5L2, ASB14, SMARCAD1, SLCO1B3, AICDA, SUCNR1, DYDC2, HEPH, IL5, PTHLH, OR5D18, TMEM209, RNLS, TMED7-TICAM2, VWA2, OR5AL1, PRR27, CSN1S1, DEFB112, OR2L2, KLRC2, ODAM,
PCYOX1, MARCHF2, FUT5, TM4SF20, H2BC4, TRIM48, TMEM17, OR4Q3, SPATA7, PCDHA3, AKR1C1, OR2A25, KLRF1, TENT2, AGFG2, GPR141, OR52A1, CYP7A1, OR4N2, ENTHD1, TRAFD1, FAABTP, ASB11, FGF12, DNAI7,
TMPRSS11F, ICE1, TSPAN6, SPATA9, LRRC69, LRRC70, KLHL41, OR10AG1, OR2L13, TAS2R10, CUBN, PITRM1, NDEL1, CPA5, FNDC7, HECA, TRIM64, RFPL4AL1, RFPL4A, PMF1-BGLAP, NIPSNAP3A, LIPI, GOLGA8N, SPRYD4, ETNK1,
OR10K1, OR5K3, COBLL1, SOSTDC1, PSKH2, S1PR1, IL9, TFEC, PLCL2, WDR41, SCN3A, TMEM156, PM20D1, CRYGS, HTR3B, OR5M3, STRIT1, TECTB, COL14A1, IGSF6, OR2L3, GLRX2, FUNDC2, ADAM20, XPOT,
DSCAM, PMEL, IMMP1L, PM20D2, RRH, GLMN, SLCO1B1, OR4K5, PGC, OR13G1, SCYL2, MIPEP, GSTA5, SULT1E1, GFRA1, CAPN7, FYCO1, SUPT20HL1, PXDNL, CTSV, ZNF417, OR5AS1, DTD1, RBM14-RBM4, FIBIN,
RAP1B, DTNA, NECTIN3, SLC18A1, CCDC7, KRTAP21-2, OR2T12, OR13A1, PIK3C2G, OR10G4, DEFB105A, DYNC2H1, CEPT1, TMPRSS11A, SNX24, ABCA9, CYLC1, DMAC1, SCHIP1, ZNF784, SPATA6L, MYRFL, OR1L4, PCDHGA10, ROS1,
PCDHA11, CMC2, OR10G8, OR4Q2, SPDYE8, GALNTL6, LHX8, COL28A1, CDC42SE2, CXCL8, RXFP2, PCDHB12, MLPH, MALRD1, NOX3, DCBLD1, CSNK2A2IP, PRDM9, TMEM39B, GNAT3, OR6F1, EBAG9, CCNB1IP1, OR5P3, SNCAIP,
RIC8B, HSFY1, ZBTB33, CWC27, TRAK2, SHOC2, DGKB, ARHGEF18, EPC1, DACT1, GYPB, MOCS2, PRAMEF26, NYAP2, TLR1, TLR6, MRPS30, CTLA4, OR4C11, SCML4, TARP, IDS, BPNT1, OR5T2, HYAL4,
ELMOD1, SLC15A5, ZMPSTE24, GNL3, CHGA, OR1Q1, DDX60L, ZNF681, ANKUB1, ZBBX, OCLN, CATSPERB, UBN2, SRI, ABCB1, CCDC152, GMNN, GABRA1, KRT24, DTHD1, OR10K2, CPNE2, TRAPPC3L, WDR76, MFAP1,
RRAGB, COL5A2, TOX4, STX19, DLGAP5, EHHADH, AGXT, CTAGE8, LRRC19, UGT3A1, AGR3, HTR4, ANGPTL3, OR5AR1, OR10A3, KRTAP22-2, CSGALNACT2, RSPH4A, SELENOI, IL36RN, VLDLR, NAPG, PSMC2, PRKG2, ALG13,
CEACAM21, ARHGEF26, CXXC4, MYH15, ZNF585A, TRPC1, ACY1, PCDHGA7, HESX1, DEFB114, OR5I1, CENPF, GYS2, OR8I2, EYS, CCNG1, LEKR1, MYPN, SPRY1, DEFB119, NME9, DLX1, IL15, TRPM8, GPA33,
GRIA1, DUXB, GJA8, SLC9A4, NPVF, FMO4, DEFB130A, FAM240A, SSU72L6, LRRN3, GJE1, MSRB3, CR2, CNTNAP2, CD200R1L, CRYAB, VPS72, L3MBTL1, PCDHA10, ZNF536, ZNF596, OR10Z1, CEP290, PTPRC, SOCS4,
SPRR2E, YAP1, RTL8C, SLCO1B3-SLCO1B7, SCPPPQ1, SBDS, MANEA, DIRAS3, OR6C65, NXPE1, ANXA10, ZNF728, DEFB126, SLC16A7, OR2A14, IQCF1, CPA4, CCR8, CPAMD8, ELP4, KLHL15, PTPN22, POLR3B, CYSLTR1, DAPK1,
APOH, PLGLB1, SLITRK6, TUBD1, ANKRD30B, LCOR, OR1A2, PPP1R9B, KLRK1, TMPRSS11E, ITFG1, LACTB2, ANO5, RADX, H2AC11, SLC35F4, XIRP2, EBLN2, OR2T10, OR8H1, OR51F1, CD83, ADAM28, SPINT4, FAM110A,
PPARG, OR4N5, OR8D1, CCR2, OR6C68, MGAT4C, OR56B2, OR52J3, FKTN, ASB15, ATXN7L3B, OR4C45, EVI2B, EMB, TSLIG3B, COPS3, MAB21L2, GABRG1, OR8K1, SUCO, CENPW, DPYD, CORT, CABLES1, OR11H7,
ALG10B, OPN3, ZNF444, FAM240B, OR4M2B, OR2M2, ABCB5, RNF125, PCDHGB7, CLCA4, BCAS4, CLEC2D, DSPP, OR4P4, OR10A7, TNKS, CFHR3, PCDHB15, NUBP2, OOSP1, OSTN, IGSF23, SMIM30, OR5T1, MANBAL,
A1CF, SLC26A3, SAMSN1, OTP, PLCL1, PROSER2, OR56B4, ABCA6, TCEAL4, NUDT15, SPINK6, FFAR2, ZNF280A, VN1R1, ZPBP, GPC6, EFCAB5, SPIRE2, MORC1, FAM47B, PAFAH1B1, MSANTD3-TMEFF1, SPNS1, PNKD, OR5K4,
BBS12, AMY2B, GLIPR1L1, VDAC3, YJU2B, EPB41L1, OR6C74, OR6C76, ZNG1B, BRIP1, DNAJC12, CEP128, BMX, CARD8, KCTD4, B3GNT5, GLRA2, CTNNB1, CSTL1, FPR1, B3GLCT, OPRPN, CPHXL, TRIM51, DPH2,
NACA, GAR1, TRIM24, SULT1C4, CSTF3, NLRP11, PRAMEF6, SPINK13, OR1L8, GPR52, SACK1B, SERTAD4, UTP20, LRIT3, ARHGEF33, VN1R5, PCNX4, ZNF595, TEKT3, PCDHGA5, OR5D14, KRTAP19-8, ACBD7, ELMOD2, TSHR,
CASP8, CARD18, AGTR2, LIX1, AP1AR, EIF2S3B, ARL14EP, CLVS2, PCDHA9, AASDHPPT, OR4F15, OR5J2, MARS2, ANTXR2, PSKH1, CLDN34, OR4C16, NTMT2, PNLIP, TTC12, SNX31, TARS2, NSUN7, ZNF486, SENP8,
SCG2, ZNF90, RNF212B, SPTAN1, IGIP, CDRT4, MROH9, RASGRP3, SLC22A9, SLC23A1, OAS1, COG3, COPS5, MSANTD3, TVP23C-CDRT4, INVS, MAGOHB, HLA-DQB2, ZNF519, SALL4, RASSF6, OR8S1, TBL1X, MTR, NKAPD1,
C6orf89, OR6Y1, ZMAT4, FAM47E-STBD1, TMEM225B, CACNG8, OR4F17, RIPOR1, KCTD6, NUDT19, CYTIP, ZCCHC8, OR6N1, TDRKH, CHURC1-FNTB, RTTN, KRTAP2-2, PSMB1, HFE, DCN, PAGE5, EED, PFKM, RBMXL2, OR9Q2,
ZNF670, ZFP69, ZNF292, SAYSD1, THEMIS, RNF133, CMTR1, TM4SF4, UGT1A5, FCGR1A, BCAP29, OR2J1, BAZ1A, MRPL58, TRIM51G, SRD5A3, LGALS9C, INSL5, PAG1, ANKRD44, SLC16A9, CD1E, DYRK1A, LRRTM3, RB1CC1,
IL38, SLC2A2, FKBP14, ACSS3, HLA-DMB, TRIM6-TRIM34, DEFB107B, CERKL, HDAC1, OR1B1, BPIFC, MACC1, CDC73, ERMP1, HMSD, DMAP1, SNRPN, OR5H6, IDO2, GZMH, OPN5, AP5M1, TMEM126A, MYH1, MYH4,
EIF4H, BRD3OS, SUGCT, FAM204A, DCD, NFATC4, PCDHGA3, ERMN, DEFB110, AGBL5, GRWD1, HTN3, STRADB, RNASEL, NUDCD1, ZNF664, TMEM176B, COL4A6, COL4A5, TAS2R9, ITGAV, STARD3NL, OR14J1, NDNF, MPV17L,
TRIM22, FRMPD4, VANGL2, GOLGA1, PEX7, CLEC17A, TRPA1, GOLGA8T, GOLGA8H, GOLGA8J, MS4A1, OR5L1, NDUFA8, NBPF19, CDKL4, IGBP1, KRTAP19-4, ATP6V0A4, BPIFA1, KCNJ13, RERGL, MAVS, SETD1B, KRTAP4-4, SLC22A7,
ITIH2, TAS2R13, TRPC6, OR10C1, DDIAS, OR5M1, TCP11X2, OR8B12, NBPF4, CHRFAM7A, SZT2, PPIP5K2, MED8, HIGD1B, ZNF518A, OR2B2, GIN1, TLR8, PCBP2, MAGEB17, PPP1R36, CXCL13, SORBS3, SLC25A38, ZIM3,
PDHX, PRKDC, OXSM, ZNF789, CCDC54, TYRO3, SEC11C, UFM1, ZNF212, FUT9, ZNF737, SLC38A11, PCDHGA12, CNDP2, TDO2, OR2B11, THSD1, SGK3, PBOV1, HNRNPA1L2, FETUB, OR6M1, OSBPL9, OR5K2, PDCD2L,
ENAM, RBBP6, COL4A2, IL12RB2, CCDC81, OR6C2, SLAMF7, SLC11A2, CTNNBL1, TNPO1, CFC1, GCG, PROC, VDAC2, ANO3, PKD2L2, TMLHE, MYH8, A4GNT, YPEL2, C3AR1, HAO1, PHF24, FLACC1, WASH8P,
SIDT1, DMRTB1, CTSS, RPTN, SMIM19, RIPPLY2, DCTN6, VWA8, MAT2B, TCEANC, ALAS2, APPL1, PUS3, AGPAT4, CEP41, RNASE3, RNASE2, SNTG1, TMC1, CRY2, ARSF, DRAM2, PCDHB3, TIPARP, MEP1A,
SLC22A10, OR4N4, PRRG4, OR4F6, PRKCH, ZCCHC13, UTS2, OR52E1, SLC48A1, USP43, TMPRSS3, OR2T8, GORAB, SLF1, OR4N4C, STS, SEC23B, IL31RA, MRPL9, DEPTOR, KIFAP3, FCER1A, MGA, RRM2, SMR3A,
KRT222, SPATA31E1, THADA, PALMD, MPZL3, ACSM4, FLG2, BCAS2, IL34, EI24, CD101, SMTN, OTOL1, SGCG, FAM216A, MRO, MAGED2, SERF1A, SERF1B, GIMAP2, HECTD2, ADAD1, ASPN, FOLR2, OR4K1,
BLK, GLYAT, TPBG, CD163L1, FGL1, TRIM13, TRPS1, KLRC1, CCDC116, FIGN, ATP12A, SIN3A, CXCL11, DMXL1, CASP10, NPIPB11, PBRM1, OR2D3, POU2F1, TOR1AIP1, VSIG2, MRNIP, ASDURF, DEFB130B, SPATA13,
ILDR2, TDRD15, ATP6V0A1, ZNF677, MAEL, SLITRK1, THEM4, IFNG, CTIF, FBN2, GTPBP1, ARHGAP11B, PDE7B, SLC35G1, FAM24A, CFHR4, CLEC3B, BEST3, MS4A3, PAPOLG, HRNR, H4C7, GSTA1, GSTA2, PAMR1,
MC2R, LDHD, GRAMD2B, AGAP4, RNF128, DDHD2, ANKFN1, NXNL2, LMNB1, CLPSL2, APOL3, LRRC31, ZFP30, KRTAP4-2, HFM1, FAM110B, CRIPT, RGPD1, OR2J3, TMEM191B, TGIF2LX, PTX3, MAGEB16, PPP3R1, SUCLA2,
GRXCR1, SPDYE18, CLDN10, IARS1, PYDC5, VEGFD, GPR149, PLA1A, CUZD1, PCDHGA6, HSD17B3, TFAM, BNIP3L, WFDC13, ZNF766, NMS, RASSF8, ZNF43, NPM1, USP20, CUL4B, MIER3, GTF2IRD2B, PLAUR, MECP2,
CCDC18, TRIM60, RSPH14, GDF5, OTOR, KDM1A, SPATA18, EPHA3, FGB, ABHD5, LPL, ZNF614, BAAT, PIBF1, ZNF14, FAM153A, RUNX2, ST3GAL6, DNAL1, EDARADD, TIA1, FDXACB1, NTS, GASK1B, TEX46,
F13B, TUBAL3, CFAP91, CFH, FBXO16, CDADC1, HLA-A, HMBS, FANCG, PLEKHF2, TRAPPC8, EPGN, IL13, ATAD1, RNASE12, SLC7A9, PRAMEF11, CTAGE15, ZNF546, ZBTB35, KCNK2, PCED1B, MRPL47, SLC40A1, CLK4,
MGST1, DEFB113, TSACC, PIN4, LIMK1, SCAP, CHD7, MPZ, OR51L1, CA13, HAUS6, FANCD2, XKR9, LMO7, PPP1R10, NCF1, PCDHB4, OR4K15, ADAM32, OR52H1, UPK3B, LDHA, GJA9, FAR1, OR11A1,
TEK, ZNF687, ARL14EPL, HTR3A, IMPG2, ZNF608, GPR32, DPY19L4, HAO2, NBDY, MRE11, GARS1, PHOX2B, ZNF112, PDK2, GOLGA8B, OR2T33, WIF1, KDM2B, PCDHGA1, IL20RB, CMC4, FAM174B, TAF2, KMO,
GEMIN2, KCTD3, TNMD, ZNF93, EYA4, PCDHGA11, SDC2, JCHAIN, CCDC38, TNIP3, GABRA2, MEF2B, DET1, IL17RD, CRISP3, TNFSF15, YOD1, PPARD, RFK, BTN3A2, OR6C70, LDHB, MICAL1, ACOT1, PCDHA4,
CCR6, OR51B2, SP140, UBLCP1, SLC9A9, SEMA3A, OR2L8, RFXANK, CCDC66, TRIM39, GBP2, CEP162, CD2AP, SLC7A13, MTRES1, PLAAT2, BORCS8-MEF2B, VPS13A, IQCJ-SCHIP1, INPP4A, SERPINI2, OR4K13, UGT2B10, NOX1, TRDMT1,
SMC4, MYL1, GLIS3, VPS26A, OR13C5, NME4, ANKEF1, LRRD1, MYH10, BICRAL, SLC25A31, OR4D1, POC5, OR2K2, MKRN2OS, EXOSC10, CDPF1, NUP155, FUZ, GLT6D1, RPP14, ZNF66, KCNH7, LYZL1, PIAS2,
LPA, TPH2, PBDC1, PPP1R7, TSFM, MOGAT1, PPP2R3B, TMEM71, RPUSD3, SPRR1A, MITD1, OR2W3, VAMP7, FABP4, HADHB, RUNDC3B, SERPINE3, SLC35G6, RPL11, MYH14, MRPL30, RDH8, COL3A1, RBL2, PRRC2A,
ST6GALNAC5, FZR1, HTD2, PALS2, GALNTL5, NEIL1, LRRC17, SLCO1A2, PKIG, ARG2, RAD51B, AS3MT, OR51F2, HLA-E, PLA2G1B, PRDX1, MMRN1, ZC2HC1B, SCIN, BFSP1, CRYGA, PLK4, MYCT1, OR5K1, CTHRC1,
SPINK5, OR5B12, NELL2, KLRC3, SWT1, SACS, AKR1E2, CFTR, DSTN, ZMYM4, ZNF221, DNAAF4, CCDC200, OOSP4B, LRTM3, TPD52L3, C8A, TRMU, SMR3B, S100Z, RNF220, RFC3, OR51Q1, ATP6V0D2, ZNF821,
SLCO1C1, AP3S2, NPL, CPSF4, RPL14, BRSK1, SELENOP, RTL9, PLPPR2, FERRY3, FGG, NXF3, ANK2, OR2B3, OR6N2, CDH19, CT83, CADPS2, TSPAN13, IFI35, ZNF674, BDNF, WASF2, PRPS1L1, GLIPR1L2,
FTCDNL1, FOXN3, LSM6, DBR1, POLN, APBB2, JAK2, GLRX5, PIH1D2, EFCAB3, ZNF708, FBXO38, PRSS56, SLC24A4, GEMIN8, OR10G3, ZFP37, RAVER2, PLXNA4, OVCH2, CHD1L, HAUS3, CA1, HSD3B2, PCDHB6,
CD40LG, HINT3, RBBP5, MTMR9, SYK, SEMA4B, SEPTIN14, RARS1, WDCP, ITPRID1, CDC42EP3, SMU1, GLRB, ERCC1, POLR3F, RPL4, LYG2, ACAD10, WFDC10A, IQCB1, LUZP2, REPIN1, SPINK14, GUCY2D, DUSP12,
CASP1, KRT23, UGT1A3, LYRM7, GPR87, NEBL, MTFP1, TUT7, ETFBKMT, CMKLR2, ZFHX4, FANCC, CHCHD2, SCO1, TAAR9, UNCX, OR9I1, LPAR4, OR2AP1, CLPSL1, MFN1, GNG11, PCGF6, METTL2B, IFNAR1,
MAPRE2, NKAPL, APOOL, ZNF124, SAMD9L, FOXC2, GRID2, GSDMB, INSL4, AZIN1, RMND1, PHF3, ZC3HC1, CDY1, SMAD5, CAV1, UGT3A2, SMNDC1, EXOSC2, CCDC28A, DNAJB6, PRCP, TMEM52B, SRPRB, FGF7,
RPL38, ZNF718, TCHHL1, OR2J2, CCDC141, MRPL50, DDX42, ADO, RHOF, CDY2A, ACR, PTPRM, APOBEC1, PLCB1, BPHL, SLC35A3, PELI2, TMPRSS4, FLAD1, COQ8B, OOSP4A, OR9H1, DCPH1, ITGA1, TRIML2,
LEUTX, SFRP4, PELO, MARVELD2, RPL37, DGKH, GRPR, PGBD2, PRL, GPR137B, OR2A42, COQ10B, GZMK, CEP164, LDB2, PHB1, KRTAP2-3, PTPMT1, MACROD2, SYT1, SKA3, IL26, SERPINB8, ERVV-1, KLHL10,
ALDH1B1, COX7A2L, ROCK2, SMIM18, HSD17B2, SSR3, PAGE2, ARL2BP, HOOK3, PRAMEF12, ZMIZ2, OR10R2, CXCR2, OR9A2, RPGRIP1L, PREX2, SUPT20H, NPAT, PCDHGB5, PCDHGB4, NEK4, KRTAP21-3, HTR2A, TM9SF4, KPNA2,
ZKSCAN1, NOP56, USP30, KIAA0825, ARGFX, PSMA4, TMPRSS15, CHP2, XPR1, MEST, SS18L2, ZNF396, JAM3, GALNT3, NEUROD1, MRGPRX3, ACADM, KRTAP13-4, G6PC2, KRTAP4-9, BSPRY, MPP2, LPGAT1, BMP4, TAS2R16,
TRIM42, TRDN, AOX1, DIMT1, PRODH, ZNF554, NDUFA9, SDCBP, OR2W1, MYOM2, FCRL5, SNX1, SNX7, DLAT, TUBB6, GJA10, NME5, ATG10, FDX1, TMEM244, PRODH2, UGT1A4, ZEB2, AIG1, SEZ6,
OR8A1, SLC26A2, ST13, LY86, IPO11, LRGUK, AKAP3, TAS2R7, ANGPT2, GDA, NT5C3A, DNASE2B, STXBP3, KRTAP23-1, RABEPK, ZNF770, OR6K3, OR6K6, RARS2, TMEM41A, ORC3, POP5, CNGA3, MRPS35, MFSD1,
SERPINA7, SHROOM3, OR2T6, BMP10, UFL1, TRPC7, STATH, BORCS7, CIAO2A, PPP4R3C, CCDC196, TMEM272, CENPVL1, H3C13, ZNF892, LRIF1, MGP, PI3, LRRK2, CAPZA2, P2RY12, HMHB1, OAZ3, SCFD1, BTNL2,
CTNNA3, MANSC1, TFAP2D, SCGB2A2, FER, OR10G9, WNT5B, ABRACL, DNAH11, CLCN3, HYDIN, DPPA4, TRIM43, B3GALT5, FMN2, NNT, ATG12, EPC2, WDTC1, CASP4, KITLG, IMMT, DEFB103B, PIGB, CPED1,
RTCA, PCDHB13, PRRG2, ENY2, MYOT, KRTAP15-1, OR10X1, SF3B5, OR9G9, HOXC12, ARID1B, MACROH2A1, GET1, NUDT4B, ALKAL2, GUCA1ANB-GUCA1A, TMEM165, SMPD2, OR4A47, ASXL3, HLA-B, SLC38A9, CHIC1, FANCL, PPIG,
BROX, C8B, BMPER, RMDN2, DENND1C, ALMS1, MUC15, CDKN3, XRRA1, GABRR2, PCMT1, FATE1, EHF, ZNF2, GLYATL3, NANS, GULP1, CLEC7A, PRKG1, PMEPA1, PLGLB2, PPFIBP1, FSTL5, NFAT5, MED23,
UQCRH, GABRG2, TTC36, OR10G7, PPP1R12B, IL33, SERPINC1, POLM, POLR1B, DHRS9, NMUR2, CLCN5, MPG, FAM216B, DDX27, GNAS, GIMD1, TPX2, ICOS, SEC24C, ELK4, COX15, FGFR4, BRINP2, OR13D1,
TMEM63B, CYLD, CCZ1B, TBR1, CACNA1D, AMTN, SCARB1, PCDHGB3, TTC39C, DHDH, OR51A7, IL22RA2, CUTC, ATP11C, LCE1F, ENPP3, TMPRSS11D, MBNL1, MS4A6E, NEO1, TAS2R39, CLTC, LIPK, PCDHA5, PTP4A1,
S100G, KRTAP6-2, TMEM178A, HIVEP2, NPIPB6, ZNF705A, OR51M1, MCM3AP, ABCC10, RBL1, SPCS2, CLDN14, AK5, GPX8, SULT1B1, MIX23, PRXL2A, SGF29, MINDY2, GALNT17, CFAP73, SSU72L5, OR5D3, GOLGA8Q, CASQ1,
NAT9, CHMP6, FUT2, GFRAL, GFM2, CDCA7, NSA2, APBB1IP, ITM2B, ZBTB8A, SAP30BP, TSPAN33, CELA2B, IPO5, SLITRK5, SULT1C3, AGPAT5, OR2AE1, NEUROD6, DHRS2, TCEAL2, ZNF879, CPLX4, ADH6, ERC2,
OR5V1, RFTN2, ZNF235, OR5F1, UQCRHL, KCNJ2, CRISP2, MS4A4E, PDE6H, EDA, RALGPS2, ARID2, ING4, FBXW10, RECQL5, PCDHGC4, PYROXD1, TRIM49C, ZSCAN30, RPS8, SELENOK, H3-3A, GARIN4, SPATA31F1, DORIP1,
UPK1B, OR1S1, TRIML1, IL18RAP, PLAC8L1, GRID2IP, MMAB, SLC38A3, SREK1, OR4D6, HNRNPA3, CHST12, RRM1, ZC3H12D, ITGB5, SAMD9, PCDHA13, RMDN1, CNGB3, CAPZA1, OR2F1, RPS23, TRIM50, CLEC4G, MTIF2,
ADAMDEC1, CNKSR2, RB1, KLHL7, SERPINB11, EFCAB9, SYNM, ZNF3, ALPK3, TFAP2B, FEZF1, MIA3, SPATS2L, ZNF676, ACSM5, FAM47C, FZD9, LPAR6, PLOD1, ARMCX5, UBB, VCAM1, OR5AK2, APOL6, EIF3CL,
GPRC5C, GNB2, KRTAP9-3, GPR171, DCAF15, NLRP5, MAP4K4, EFR3A, CYP4B1, DZIP3, ST8SIA5, NCK2, BRPF3, UGCG, GAP43, PTCHD4, NRXN1, PLEKHM2, RNF6, MLNR, PKN1, TDRD3, PLSCR4, HAS2, ROBO2,
UNC45A, TRIM74, GPR22, MFAP5, C1GALT1C1, ASB12, XCL2, NOL6, DDR1, LARS2, SPICE1, THRAP3, MCM4, SGPP2, LIX1L, TGIF2LY, PCDHB7, TMTC3, CPNE3, PRMT1, MTDH, RAB9B, RBM11, ZNF18, ZACN,
PSMA6, SRR, ZNF99, COL10A1, LRFN3, GAPVD1, TNFSF13B, AXDND1, UGT2A3, UGT2A2, OR51B6, ARHGAP5, PRKCI, SETDB2, CABYR, SAA4, GPR82, SLC35A1, CLVS1, ATP6V1G2, SPATA21, LYPLAL1, SLC25A4, USP40, LMNTD1,
OR9G4, OR2T5, FKBP6, NFIA, MACROH2A2, SMIM40, H2BC5, PLAAT4, TLCD3B, NOPCHAP1, TRMT9B, TAFA4, POU2AF2, PRRT1B, CIMIP4, PGCKA1, NSRP1, PRKAR2A, PHACTR1, ERGIC2, PDE11A, ABI2, PPFIA4, MOB4, PGR,
OSGEPL1, ZYG11B, FSHB, TTC14, SERPINA9, HTN1, KDM4D, ADNP2, PRAMEF14, ARL4A, MT2A, COPS7A, ATP2C1, PLSCR2, LRRC41, POLDIP3, DUSP21, TIGIT, MRPL44, KPNA7, DEFB116, GPAM, BAG2, FZD6, FGF13,
OR56B1, RHAG, PTBP2, PARP15, NOL11, KRTAP9-8, KRTAP9-4, GALNT6, SLC25A27, CCDC82, OR56A5, STK35, UTP6, TSHZ1, QRSL1, ATOH1, C1D, STX8, CWC15, RTN4IP1, TRAF3IP2, TGFBR2, OR1L6, DTX3L, MATR3,
MED7, OR10A6, IQCC, CRISP1, PKD1L3, SLC46A1, USP25, ARHGEF7, GRHL2, GUK1, VPS45, IFIT2, FAM43B, ZIC1, CDK7, LECT2, GTF2E2, UBTFL1, CFAP52, DYNAP, RNF185, TAF15, CYP39A1, TSPAN1, RAB36,
SRPK2, SLC2A5, AKNA, STX11, CNNM1, FKBP7, FAM13B, SELE, SQOR, RFLNB, FYB1, TLCD4, ATP23, PRAMEF13, CFAP299, IFNAR2-IL10RB, SPICP3, NGLY1, ENOX2, PKHD1L1, IFI44, LHFPL3, SERPINB13, RGSL1, PLRG1,
HBE1, TBK1, ANXA3, SLC10A5, HEXIM2, KCNJ5, CPNE6, LTBP4, TNFRSF19, OR51B5, WBP11, ZMYM6, HBG2, H1-7, OR14L1, CHMP7, CCDC175, SERPINB3, SPATA19, NYX, CFAP126, RAB27B, LRAT, AEN, CSDC2,
HOXA6, GPR65, PLAC1, INPP1, GLB1L3, ARL9, TAAR6, CHRNA9, CRISPLD1, SSB, DNPEP, CCDC179, LMOD3, PCDHGA4, KCTD20, AAR2, ZNF621, POU1F1, PRAMEF10, NOX4, STAMBPL1, DYNC2LI1, ABT1, KLRB1, TNXB,
CORO7-PAM16, MGME1, SMAD1, PNN, CNPY4, DNAJB13, KRTAP5-10, SEMG1, HVCN1, RPA4, PCDHGB2, DTWD2, PLA2G4A, TMEM150B, ZKSCAN3, TAF6, OR4D10, OR4D11, ECM2, ANKRD36, ALOX15B, EXOSC3, GLTPD2, CHRM5, AKR1A1,
DAZAP2, RCC1, C4BPB, GSTO1, LARP1B, OR5AC2, DNAJB1, ANXA1, LANCL1, OR4M1, HOXD11, AMPD2, CD37, ZNF483, ZNF484, IDNK, OSBPL10, KRTAP4-8, ZNF160, HACD3, NDUFB5, ANKRD49, SLC10A7, CYP4A22, SPAG1,
P4HTM, ADCYAP1, ZC4H2, RAD52, STK31, IFT80, MYO16, RASSF3, SLC43A3, OR51T1, MUC20, NPIPA5, SPDYE11, OR52B4, MROH2B, KNSTRN, LY6G6F, KRTAP4-11, SLC26A11, FAM221A, ARHGEF10, SEPSECS, UFC1, MRPL54, KRT28,
NCF2, OR2B6, SCOC, DIS3L, TSG101, THAP5, PPP1R9A, DEFB103A, TMEM144, PIGL, GMEB2, IFT22, SNX21, PYDC2, LCA5, VIM, ESM1, PIK3CG, KRTAP22-1, DTX4, DTX2, NUP205, ZFP2, RGS21, PNPLA8,
NPIPB7, SLC22A8, HADH, MRPS33, F8, VSIG1, MYL10, COMMD4, SPRR2A, DPP6, TNNC2, CXCL10, PLEKHA2, RIPK4, CRYBG1, SNU13, CYRIA, REXO5, TCIM, PLAAT1, GARIN1A, IHO1, H2AC7, OR52P1, SPDYE12,
NPIPB12, NICOL1, TMT1A, MBD3L2B, SSU72L2, SPMAP1, CT47C1, KRABD5, SRBD1, GSDMC, GCNT3, RAB33B, ZNF304, OR2T35, ZNF410, TMEM252, KRTAP3-1, IFT43, ANKDD1B, PDHA2, RFPL4B, LSM8, CKMT1A, CKMT1B, RPAIN,
GNE, AGAP3, ARL13A, MAPKAPK2, FBXO40, KIAA1210, MRPL19, DDX25, CCL15, OR52K1, TRIM58, SNURF, CPA2, SPO11, KLF5, NOX5, KIF7, CLRN1, VNN1, KLHL5, GPR15, PLXNC1, SLC14A2, RBMXL3, KRTAP19-5,
OLR1, PHC1, IL13RA2, DYTN, GBA3, BOLL, ACLY, TRIM23, DNAJC24, DNAJC21, ARHGEF9, PARL, ADGRF4, GLRX, CYP4Z1, NCAPG, ANKRD1, ST18, SMG8, SH3YL1, OR14A2, LOXL1, OR10T2, MYRIP, KAT2B,
OR4E1, TMEM222, SNAI2, KCNU1, GORASP2, LGALS3, MID1IP1, TTC8, MMP26, LBX1, SEC24A, STX7, PFDN2, OR4C15, INIP, OR1L1, ATF6, ALDH16A1, OR12D2, GIMAP4, UCN3, CACNA1C, DCDC1, DUSP11, IL5RA,
IPCEF1, PCDHB8, NDST4, SLMAP, MAGEA8, ACTG2, MAGEB10, LCE1C, NOTO, MBNL2, FSIP2, P2RY1, NSMCE1, MALSU1, MOSPD3, OR5H1, RAB43, POMC, PTPRU, IFIT5, ACMSD, DSG1, LRP12, TIPE3, CNOT2,
CCDC126, PPM1E, GTF2E1, COX8C, GPSM2, MYC, FRMD4A, TMPRSS2, RGMB, JADE3, OTUD3, TNNC1, YIPF4, RALGAPB, MEAK7, H2AC25, MINDY4B, SERTM2, NHERF4, ARHGAP11A-SCG5, OR52N5, WDR17, CLEC4A, CHCHD5, STIM1,
AARD, WDR3, KRTAP19-3, SLC19A1, ADAMTS19, METTL21C, DCLRE1B, TCAF1, CRLS1, BTK, ENPEP, SEMA6D, PDE6C, BCL2L2-PABPN1, CD2, PLEKHG7, RPL36A, TMEM179, ZNF445, RANGRF, ACYP1, COMMD5, GCNA, LOC101928965, SLC60A2,
CT45A8, FCER1G, ITCH, FAM151A, MCCC1, OR8J2, COX5A, TRMT112, CRCP, TP63, RHBDD2, HLA-DQA2, SIRPD, TAS2R20, OR5W2, RPS21, TRIM59, NREP, CLASRP, CDH15, AKNAD1, TPSB2, OTUB1, POLR3G, HOXD4,
RBCK1, TMEM207, TBC1D19, NAALADL2, LYG1, DDB2, CT55, ERICH5, CNTF, PCTP, ALDH1L1, WDR70, AGO3, PHYHD1, LDLRAD4, KCNJ15, LACTB, OR2H1, GRIK5, ATP6V1C1, TAS2R40, NMRK2, DNAH9, MEIOB, PPP6R3,
TRIM64C, SPINT2, AMPD1, AREG, PRDX5, GRM3, SNRNP70, ALDH8A1, FAM9B, RAD50, MPP7, SUMF2, ASS1, CYP27B1, ATG4D, CFLAR, NT5E, TIMMDC1, KIF24, COPG1, CBY1, PPT2, NAA15, CLCC1, PRKAB2,
FAM3C, NME2, KRCC1, UNC13B, CAPNS1, TMEM248, PCDHB9, LIPH, NIPSNAP3B, ZBTB5, ARID3B, IFNA8, IFT140, HABP2, EIF2AK1, PPP1R15A, ATP13A3, PEX5, PTPRA, PPP1R42, RERG, PPIL2, ZNF575, ZNF578, CENPC,
PPP2R1A, WDPCP, OSCP1, CCDC125, SPDYE17, GKN2, ADPRH, ZNF460, ZNF680, SOAT2, UGT2A1, KGD4, PDCD6IP, OR4A5, SPATA31C1, TUBGCP5, SUDS3, HEXD, CRAMP1, H2AL3, CAVIN4, ZNF723, MEIOC, OTULIN-DT, OR5BS1

Link: https://ncbi.nlm.nih.gov/gene/85474
